Organism: Homo sapiens
Source: miEAA, GO Annotations indirect mature

microRNAs (205):
hsa-let-7a-5p, hsa-let-7b-5p, hsa-let-7c-3p, hsa-let-7c-5p, hsa-let-7d-5p, hsa-let-7e-5p, hsa-let-7f-5p, hsa-let-7g-5p, hsa-let-7i-5p, hsa-miR-1-3p, hsa-miR-105-5p, hsa-miR-10a-5p, hsa-miR-1203, hsa-miR-1226-3p, hsa-miR-1229-3p, hsa-miR-1249-5p, hsa-miR-1261, hsa-miR-1273h-5p, hsa-miR-1276, hsa-miR-128-3p, hsa-miR-1285-5p, hsa-miR-1292-5p, hsa-miR-132-3p, hsa-miR-134-5p, hsa-miR-136-5p,
hsa-miR-140-3p, hsa-miR-141-5p, hsa-miR-142-3p, hsa-miR-149-3p, hsa-miR-150-5p, hsa-miR-155-5p, hsa-miR-16-5p, hsa-miR-181d-3p, hsa-miR-183-3p, hsa-miR-183-5p, hsa-miR-185-3p, hsa-miR-18a-3p, hsa-miR-192-3p, hsa-miR-193b-3p, hsa-miR-197-3p, hsa-miR-20a-5p, hsa-miR-21-5p, hsa-miR-210-3p, hsa-miR-216b-3p, hsa-miR-218-5p, hsa-miR-23b-3p, hsa-miR-26a-1-3p, hsa-miR-26a-2-3p, hsa-miR-26b-5p, hsa-miR-28-3p,
hsa-miR-302c-5p, hsa-miR-30a-5p, hsa-miR-30b-3p, hsa-miR-30b-5p, hsa-miR-30c-1-3p, hsa-miR-30c-2-3p, hsa-miR-3118, hsa-miR-3122, hsa-miR-3135b, hsa-miR-3160-3p, hsa-miR-3163, hsa-miR-3179, hsa-miR-3192-5p, hsa-miR-3202, hsa-miR-320a-3p, hsa-miR-340-5p, hsa-miR-34a-5p, hsa-miR-3529-3p, hsa-miR-3612, hsa-miR-3613-3p, hsa-miR-3652, hsa-miR-3660, hsa-miR-3689a-3p, hsa-miR-3689b-3p, hsa-miR-3689c,
hsa-miR-369-3p, hsa-miR-371a-5p, hsa-miR-371b-5p, hsa-miR-372-5p, hsa-miR-373-5p, hsa-miR-377-3p, hsa-miR-377-5p, hsa-miR-3913-5p, hsa-miR-3919, hsa-miR-3922-5p, hsa-miR-3927-3p, hsa-miR-3936, hsa-miR-412-3p, hsa-miR-421, hsa-miR-4303, hsa-miR-4317, hsa-miR-4330, hsa-miR-4430, hsa-miR-4438, hsa-miR-4443, hsa-miR-4451, hsa-miR-4452, hsa-miR-4458, hsa-miR-4471, hsa-miR-4487,
hsa-miR-4489, hsa-miR-4492, hsa-miR-4498, hsa-miR-4500, hsa-miR-4501, hsa-miR-4502, hsa-miR-450a-1-3p, hsa-miR-4526, hsa-miR-455-3p, hsa-miR-4662a-5p, hsa-miR-4666b, hsa-miR-4668-5p, hsa-miR-4670-3p, hsa-miR-4682, hsa-miR-4708-3p, hsa-miR-4711-3p, hsa-miR-4715-3p, hsa-miR-4722-3p, hsa-miR-4728-5p, hsa-miR-4738-5p, hsa-miR-4747-5p, hsa-miR-4756-3p, hsa-miR-4760-3p, hsa-miR-4762-3p, hsa-miR-4762-5p,
hsa-miR-4763-5p, hsa-miR-4779, hsa-miR-483-3p, hsa-miR-484, hsa-miR-485-3p, hsa-miR-487a-3p, hsa-miR-490-5p, hsa-miR-5001-5p, hsa-miR-5004-5p, hsa-miR-5008-5p, hsa-miR-5186, hsa-miR-5196-5p, hsa-miR-539-3p, hsa-miR-544a, hsa-miR-548a-3p, hsa-miR-548ar-3p, hsa-miR-548az-3p, hsa-miR-548e-3p, hsa-miR-548f-3p, hsa-miR-552-5p, hsa-miR-558, hsa-miR-5582-3p, hsa-miR-589-3p, hsa-miR-604, hsa-miR-6069,
hsa-miR-6073, hsa-miR-6085, hsa-miR-6086, hsa-miR-615-3p, hsa-miR-616-3p, hsa-miR-616-5p, hsa-miR-646, hsa-miR-647, hsa-miR-6499-3p, hsa-miR-650, hsa-miR-6513-5p, hsa-miR-6516-5p, hsa-miR-661, hsa-miR-664a-3p, hsa-miR-665, hsa-miR-6720-3p, hsa-miR-6727-3p, hsa-miR-6731-3p, hsa-miR-6762-3p, hsa-miR-6768-5p, hsa-miR-6779-5p, hsa-miR-6780a-5p, hsa-miR-6785-5p, hsa-miR-6788-3p, hsa-miR-6788-5p,
hsa-miR-6797-5p, hsa-miR-6799-5p, hsa-miR-6801-5p, hsa-miR-6813-5p, hsa-miR-6831-5p, hsa-miR-6832-3p, hsa-miR-6840-3p, hsa-miR-6842-3p, hsa-miR-6847-5p, hsa-miR-6883-5p, hsa-miR-7106-5p, hsa-miR-7151-3p, hsa-miR-7153-3p, hsa-miR-7154-3p, hsa-miR-744-5p, hsa-miR-762, hsa-miR-765, hsa-miR-769-3p, hsa-miR-769-5p, hsa-miR-7853-5p, hsa-miR-7974, hsa-miR-8059, hsa-miR-8070, hsa-miR-874-5p, hsa-miR-877-5p,
hsa-miR-887-5p, hsa-miR-888-3p, hsa-miR-95-5p, hsa-miR-9500, hsa-miR-98-5p

microRNA set: integrator complex (GO:0032039)
